Organism: Homo sapiens
Source: Harmonizome dataset HMDB Metabolites of Enzymes
Set type: metabolite
Association: protein-metabolite associations by manual literature curation
Measurement: association by literature curation

Genes (80):
- ACAP1 (ArfGAP with coiled-coil, ankyrin repeat and PH domains 1)
- ASAP1 (ArfGAP with SH3 domain, ankyrin repeat and PH domain 1)
- ATP10A (ATPase phospholipid transporting 10A (putative))
- ATP10B (ATPase phospholipid transporting 10B (putative))
- ATP10D (ATPase phospholipid transporting 10D (putative))
- ATP11A (ATPase phospholipid transporting 11A)
- ATP11B (ATPase phospholipid transporting 11B (putative))
- ATP11C (ATPase phospholipid transporting 11C (ATP11C blood group))
- ATP8A1 (ATPase phospholipid transporting 8A1)
- ATP8A2 (ATPase phospholipid transporting 8A2)
- ATP8B1 (ATPase phospholipid transporting 8B1)
- ATP8B2 (ATPase phospholipid transporting 8B2)
- ATP8B3 (ATPase phospholipid transporting 8B3)
- ATP8B4 (ATPase phospholipid transporting 8B4 (putative))
- ATP9A (ATPase phospholipid transporting 9A)
- CAVIN2 (caveolae associated protein 2)
- INPP5D (inositol polyphosphate-5-phosphatase D)
- INPPL1 (inositol polyphosphate phosphatase like 1)
- PIGA (phosphatidylinositol glycan anchor biosynthesis class A)
- PIGB (phosphatidylinositol glycan anchor biosynthesis class B)
- PIGC (phosphatidylinositol glycan anchor biosynthesis class C)
- PIGF (phosphatidylinositol glycan anchor biosynthesis class F)
- PIGG (phosphatidylinositol glycan anchor biosynthesis class G (EMM blood group))
- PIGH (phosphatidylinositol glycan anchor biosynthesis class H)
- PIGL (phosphatidylinositol glycan anchor biosynthesis class L)
- PIGM (phosphatidylinositol glycan anchor biosynthesis class M)
- PIGN (phosphatidylinositol glycan anchor biosynthesis class N)
- PIGO (phosphatidylinositol glycan anchor biosynthesis class O)
- PIGQ (phosphatidylinositol glycan anchor biosynthesis class Q)
- PIGS (phosphatidylinositol glycan anchor biosynthesis class S)
- PIGT (phosphatidylinositol glycan anchor biosynthesis class T)
- PIGU (phosphatidylinositol glycan anchor biosynthesis class U)
- PIGV (phosphatidylinositol glycan anchor biosynthesis class V)
- PIGW (phosphatidylinositol glycan anchor biosynthesis class W)
- PIGX (phosphatidylinositol glycan anchor biosynthesis class X)
- PIGY (phosphatidylinositol glycan anchor biosynthesis class Y)
- PIGZ (phosphatidylinositol glycan anchor biosynthesis class Z (Gwada blood group))
- PIK3C3 (phosphatidylinositol 3-kinase catalytic subunit type 3)
- PIK3CA (phosphatidylinositol-4,5-bisphosphate 3-kinase catalytic subunit alpha)
- PIK3CB (phosphatidylinositol-4,5-bisphosphate 3-kinase catalytic subunit beta)
- PIK3CD (phosphatidylinositol-4,5-bisphosphate 3-kinase catalytic subunit delta)
- PIK3CG (phosphatidylinositol-4,5-bisphosphate 3-kinase catalytic subunit gamma)
- PIP4P1 (phosphatidylinositol-4,5-bisphosphate 4-phosphatase 1)
- PIP4P2 (phosphatidylinositol-4,5-bisphosphate 4-phosphatase 2)
- PISD (phosphatidylserine decarboxylase)
- PITPNA (phosphatidylinositol transfer protein alpha)
- PITPNB (phosphatidylinositol transfer protein beta)
- PITPNC1 (phosphatidylinositol transfer protein cytoplasmic 1)
- PITPNM1 (phosphatidylinositol transfer protein membrane associated 1)
- PITPNM2 (phosphatidylinositol transfer protein membrane associated 2)
- PITPNM3 (PITPNM family member 3)
- PLA1A (phospholipase A1 member A)
- PLCB1 (phospholipase C beta 1)
- PLCB2 (phospholipase C beta 2)
- PLCB3 (phospholipase C beta 3)
- PLCB4 (phospholipase C beta 4)
- PLCD1 (phospholipase C delta 1)
- PLCD3 (phospholipase C delta 3)
- PLCD4 (phospholipase C delta 4)
- PLCE1 (phospholipase C epsilon 1)
- PLCG1 (phospholipase C gamma 1)
- PLCG2 (phospholipase C gamma 2)
- PLCH1 (phospholipase C eta 1)
- PLCH2 (phospholipase C eta 2)
- PLCXD1 (phosphatidylinositol specific phospholipase C X domain containing 1)
- PLCXD2 (phosphatidylinositol specific phospholipase C X domain containing 2)
- PLCXD3 (phosphatidylinositol specific phospholipase C X domain containing 3)
- PLCZ1 (phospholipase C zeta 1)
- PLEKHA8 (pleckstrin homology domain containing A8)
- PLSCR1 (phospholipid scramblase 1)
- PLSCR2 (phospholipid scramblase 2)
- PLSCR3 (phospholipid scramblase 3)
- PLSCR4 (phospholipid scramblase 4)
- PLSCR5 (phospholipid scramblase family member 5)
- PLTP (phospholipid transfer protein)
- PREX1 (phosphatidylinositol-3,4,5-trisphosphate dependent Rac exchange factor 1)
- PTDSS1 (phosphatidylserine synthase 1)
- PTDSS2 (phosphatidylserine synthase 2)
- PTEN (phosphatase and tensin homolog)
- TPTE2 (transmembrane phosphoinositide 3-phosphatase and tensin homolog 2)

Gene set: PIP2(18:2(9Z,12Z)/18:2(9Z,12Z))
Link: http://www.hmdb.ca/metabolites/HMDB10102
